Disease: BH4-deficient hyperphenylalaninemia D
Species: Homo sapiens
Database: Rat Genome Database disease ontology annotations
Description: A tetrahydrobiopterin (BH4)-deficient hyperphenylalaninemia that is characterized by mild transient hyperphenylalaninemia often detected by newborn screening and that has material basis in homozygous or compound heterozygous mutation in the PCBD gene, which encodes an enzyme involved in the salvage pathway for BH4, on chromosome 10q22.
Identifier: DOID:0081131
Synonyms: CADH deficiency; HPABH4D; HYPERPHENYLALANINEMIA, TETRAHYDROBIOPTERIN-DEFICIENT, DUE TO PTERIN-4-ALPHA-CARBINOLAMINE DEHYDRATASE DEFICIENCY; Hyperphenylalaninemia with Primapterinuria; PCBD DEFICIENCY; pterin-4 alpha-carbinolamine dehydratase 1 deficiency
Parent terms: is a autosomal recessive disease; is a tetrahydrobiopterin (BH4)-deficient hyperphenylalaninemia; is a phenylketonuria
Evidence codes: IAGP association of genotype and phenotype

Genes annotated directly (1):
- PCBD1 (pterin-4 alpha-carbinolamine dehydratase 1): IAGP from OMIM; IAGP from ClinVar PMID:24204001; IAGP from ClinVar PMID:25741868
